GO term: insulin receptor complex
Species: Caenorhabditis elegans
Database: Gene Ontology annotations
Description: A disulfide-bonded, heterotetrameric receptor complex. The alpha chains are entirely extracellular, while each beta chain has one transmembrane domain. The ligand binds to the alpha subunit extracellular domain and the kinase is associated with the beta subunit intracellular domain.
Identifier: GO:0005899
Parent terms: is a plasma membrane signaling receptor complex; is a protein kinase complex
Aspect: cellular component
Evidence codes: IBA biological aspect of ancestor

Genes annotated directly (1):
- daf-2 (Insulin-like receptor subunit beta;Protein kinase domain-containing protein;receptor protein-tyrosine kinase): part of, IBA
